# interleukin-5 receptor binding

Organism: Homo sapiens
Source: Gene Ontology annotations
Aspect: molecular function
Evidence codes: IDA direct assay; IEA electronic annotation; ISS sequence or structural similarity; TAS traceable author statement

Binding to an interleukin-5 receptor.

Genes annotated directly (2):
- IL5 (interleukin 5): enables, TAS PMID:3024129; IEA
- SDCBP (syndecan binding protein): enables, IEA; ISS PMID:11498591

Complexes and other annotated entities (1):
- Interleukin-5 complex: enables, IDA PMID:1495999

Identifier: GO:0005137
Parent terms: is a cytokine receptor binding; is a growth factor receptor binding
